actin filament network formation
Homo sapiens, Gene Ontology annotations

The assembly of a network of actin filaments; actin filaments on different axes and with differing orientations are crosslinked together to form a mesh of filaments.

Identifier: GO:0051639
Synonyms: actin gel biosynthesis; actin gel formation
Parent terms: is a actin filament organization
Aspect: biological process
Evidence codes: IBA biological aspect of ancestor; IDA direct assay; IEA electronic annotation; IMP mutant phenotype; ISS sequence or structural similarity

Genes annotated directly (8):
- PARVA (parvin alpha): involved in, IDA PMID:30367047
- CARMIL1 (capping protein regulator and myosin 1 linker 1): involved in, IDA PMID:19846667
- COBL (cordon-bleu WH2 repeat protein): involved in, ISS; IBA; IEA
- ACTN1 (actinin alpha 1): involved in, IMP PMID:24069336
- LIMS1 (LIM zinc finger domain containing 1): involved in, IDA PMID:30367047
- ILK (integrin linked kinase): involved in, IDA PMID:30367047
- CARMIL2 (capping protein regulator and myosin 1 linker 2): involved in, IDA PMID:26466680; IDA PMID:26578515
- BLOC1S6 (biogenesis of lysosomal organelles complex 1 subunit 6): involved in, IEA

Genes annotated directly: involved in, IBA (5):
- LCP1 (lymphocyte cytosolic protein 1)
- PLS1 (plastin 1)
- SPIRE2 (spire type actin nucleation factor 2)
- PLS3 (plastin 3)
- SPIRE1 (spire type actin nucleation factor 1)

Complexes and other annotated entities (1):
- ILK-PINCH-Parvin complex, LIMS1-PARVA variant: involved in, IDA PMID:30367047
